# L-tryptophan transmembrane transport (GO:1904556)

Organism: Mus musculus
Source: miEAA, GO Annotations indirect mature

microRNAs (4):
mmu-miR-19b-3p, mmu-miR-30e-5p, mmu-miR-425-5p, mmu-miR-694
